Organism: Bos taurus
Source: Gene Ontology annotations
Aspect: molecular function
Evidence codes: IEA electronic annotation

Genes annotated directly (1):
- PFAS: enables, IEA

GO term: phosphoribosylformylglycinamidine synthase activity
Catalysis of the reaction: N(2)-formyl-N(1)-(5-phospho-D-ribosyl)glycinamide + L-glutamine + ATP + H2O = 2-(formamido)-N(1)-(5-phospho-D-ribosyl)acetamidine + L-glutamate + ADP + 2 H+ + phosphate.
Identifier: GO:0004642
Parent terms: is a carbon-nitrogen ligase activity, with glutamine as amido-N-donor
